# GOBP_KERATINOCYTE_DEVELOPMENT

Organism: Mus musculus
Source: MSigDB 2026.2.Mm, GO biological process

keratinocyte development

Members (19):
Abca12, Bcl11b, Cdsn, Dnase1l2, Exph5, Flnb, Fosl2, Ift22, Ift27, Ift74, Kdf1, Krt10, Krt2, Palld, Plec, Psap, Sfn, Tfap2a, Tfap2c

Exact source: GO:0003334
